# ATP-dependent DNA/DNA annealing activity

Organism: Drosophila melanogaster
Source: Gene Ontology annotations
Aspect: molecular function
Evidence codes: IBA biological aspect of ancestor; IDA direct assay; IMP mutant phenotype; ISS sequence or structural similarity

An ATP-dependent activity that facilitates the formation of a complementary double-stranded DNA molecule.

Genes annotated directly (2):
- Marcal1 (Marcal1): enables, IDA PMID:24866343; IMP PMID:28258182; ISS; IBA
- RecQ4 (RecQ4 helicase): enables, IDA PMID:19759018

Identifier: GO:0036310
Synonyms: nucleoside-triphosphatase activity involved in DNA annealing
Parent terms: is a ATP-dependent activity, acting on DNA; is a DNA/DNA annealing activity
